# zolmitriptan

Organism: Homo sapiens
Source: DrugCentral

Targets (5):
- HTR1A (5-hydroxytryptamine receptor 1A): pKi 6.6; gpcr
- HTR1F (5-hydroxytryptamine receptor 1F): pKi 7.45; gpcr
- HTR1E (5-hydroxytryptamine receptor 1E): pKi 7.7; gpcr
- HTR1B (5-hydroxytryptamine receptor 1B): agonist; mechanism of action; pKi 7.7; gpcr
- HTR1D (5-hydroxytryptamine receptor 1D): agonist; mechanism of action; pKi 8.9; gpcr
